Herpetotheres cachinnans: curated Gene Ontology annotations
Source: UniProt-GOA
Evidence codes: ISS sequence or structural similarity

mitochondrial inner membrane (cellular component, GO:0005743)
- MT-CYB (Cytochrome b): located in, ISS
